Phenotype: abnormal cochlear microphonics
Species: Mus musculus
Database: Mouse Genome Informatics, Mammalian Phenotype annotations of single-gene genotypes
Description: any anomaly in the bioelectric potentials produced by the hair cells of the organ of Corti in response to sound; the cochlear microphonic (CM) is an electric response dominated by OHC receptor potentials from the basal turn of the cochlea and provides a measure of transducer function in OHCs; in an active ear, CM waveforms show post-stimulus ringing (i.e. a cochlear echo) whereas in a passive ear system, CM decays at the cessation of the tone burst
Identifier: MP:0004412
Parent terms: is a abnormal cochlear outer hair cell physiology; is a abnormal cochlear potential
Child terms with annotated genes: absent cochlear microphonics (10); decreased cochlear microphonics (6)

Genes whose perturbation gives this phenotype (3):
- Tecta (tectorin alpha): Tecta<tm1Gpr>/Tecta<tm1Gpr> PMID:11087000; Tecta<tm1.1Ogha>/Tecta<+> PMID:20142329
- Strc (stereocilin): Strc<tm1Ugds>/Strc<tm1Ugds> PMID:18849963
- Atp2b2 (ATPase, Ca++ transporting, plasma membrane 2): Atp2b2<dfw>/Atp2b2<+> PMID:11124466

Further genes annotated to more specific terms (14):
- Espn (espin)
- Thrb (thyroid hormone receptor beta)
- Clrn1 (clarin 1)
- Cib2 (calcium and integrin binding family member 2)
- Pdzd7 (PDZ domain containing 7)
- Alg10 (ALG10 alpha-1,2-glucosyltransferase)
- Myo7a (myosin VIIA)
- Whrn (whirlin)
- hb (head bobber)
- Ush1g (USH1 protein network component sans)
- Slc26a5 (solute carrier family 26, member 5)
- Otos (otospiralin)
- Pou1f1 (POU domain, class 1, transcription factor 1)
- Chd7 (chromodomain helicase DNA binding protein 7)
